Organism: Homo sapiens
Source: Harmonizome dataset Pathway Commons Protein-Protein Interactions
Set type: interacting protein
Association: protein-protein associations from low-throughput or high-throughput protein-protein interaction data
Measurement: association by data aggregation

Genes (7):
- TF (transferrin)
- DCT (dopachrome tautomerase)
- HSPA4 (heat shock protein family A (Hsp70) member 4)
- RAB11A (RAB11A, member RAS oncogene family)
- TYR (tyrosinase)
- RAB5A (RAB5A, member RAS oncogene family)
- GIPC1 (GIPC PDZ domain containing family member 1)

Gene set: TYRP1
tyrosinase-related protein 1. This gene encodes a melanosomal enzyme that belongs to the tyrosinase family and plays an important role in the melanin biosynthetic pathway. Defects in this gene are the cause of rufous oculocutaneous albinism and oculocutaneous albinism type III. [provided by RefSeq, Mar 2009] (NCBI Entrez Gene Database, 7306)
Link: http://www.ncbi.nlm.nih.gov/gene/7306
